GO term: protein-containing complex binding (part 2 of 2)
Species: Rattus norvegicus
Database: Gene Ontology annotations
Description: Binding to a macromolecular complex.
Identifier: GO:0044877
Synonyms: protein complex binding
Parent terms: is a binding
Child terms with annotated genes: complement component C1q complex binding (10); type I interferon receptor binding (9); integrin binding (138); collagen binding (71); anaphase-promoting complex binding (8); immunoglobulin binding (29); MHC protein complex binding (19); spectrin binding (31); nucleosome binding (63); G-protein beta/gamma-subunit complex binding (27); mismatch repair complex binding (11); heterotrimeric G-protein binding (8); Fc-gamma receptor I complex binding (3); AP-2 adaptor complex binding (12); AP-1 adaptor complex binding (7); AP-3 adaptor complex binding (28); mediator complex binding (5); BLOC-2 complex binding (1); T cell receptor binding (14); ribonucleoprotein complex binding (201); activin binding (11); actin filament binding (199); transcription factor TFIIH holo complex binding (1); NuA4 histone acetyltransferase complex binding (1); TAP complex binding (2); oligosaccharyltransferase complex binding (6); BBSome binding (2); GARP complex binding (1); TSC1-TSC2 complex binding (1); fibrinogen binding (7); proteasome binding (20); dynein complex binding (23); protein-lipid complex binding (33); Arp2/3 complex binding (15); GATOR1 complex binding (1); IkappaB kinase complex binding (2); Sec61 translocon complex binding (1); P-TEFb complex binding (4); intraciliary transport particle A binding (3); intraciliary transport particle B binding (8); NuRD complex binding (3); mitochondrial proton-transporting ATP synthase complex binding (2); mRNA cap binding complex binding (4); BAT3 complex binding (4); beta-catenin destruction complex binding (2); TORC2 complex binding (9); proteasome core complex binding (1); proteasome regulatory particle binding (2); retromer complex binding (9); SCF ubiquitin ligase complex binding (1); CCR4-NOT complex binding (5); exon-exon junction complex binding (1)
Aspect: molecular function
Further genes annotated only to more specific terms: 900
Evidence codes: IBA biological aspect of ancestor; IDA direct assay; IEA electronic annotation; IMP mutant phenotype; IPI physical interaction; ISO sequence orthology; ISS sequence or structural similarity; TAS traceable author statement

Genes annotated directly, continued:
- Lrrn3: enables, IDA PMID:12564930
- Nptxr: enables, IDA PMID:10748068
- Apba1: enables, IDA PMID:9395480
- Ilk: enables, IPI with Lims1, Parva PMID:16170337; IDA PMID:17167118; IPI with Lims1, Parva PMID:17934340
- Ppp1r9a: enables, IPI with Ppp1ca, Ppp1cc PMID:10504266
- Pc: enables, IDA PMID:19858196
- Hexb: enables, IDA PMID:1397486
- Sptbn1: enables, IPI with Nphs1 PMID:15331416
- Gucy1b1: enables, IDA PMID:17098738
- P2rx6: enables, IDA PMID:17449665
- Ncoa2: enables, IPI with Ncoa1, Rarb, Rxra PMID:15234273
- Rtn4 (reticulon 4): enables, IDA PMID:15640160
- Mapt: enables, IPI with Ppp2ca, Ppp2r2a PMID:11032905
- Bik: enables, IPI with Bcl2 PMID:9356461; IPI with Bcl2l1 PMID:9356461; IPI with Mcl1 PMID:9356461; IPI with Bcl2a1 PMID:9356461; 1 more
- Adora2a: enables, IPI with Adora1 PMID:16481441
- Ctsb: enables, IPI with Ctsh, Ctsl, Pzp2 PMID:2470410
- Dlgap1 (DLG associated protein 1): enables, IPI with Shank1, Grip1, Dlg4 PMID:11178875; IDA PMID:19345194
- Ctnnb1: enables, IPI with Ctnnd1, Ctnna1, Cdh1 PMID:12960056; IPI with Akap5, Cdh2 PMID:15930126; IPI with Ctnna1, Cdh2 PMID:8834786
- Dync1i2: enables, IPI with Dctn2, Dctn1 PMID:8522607
- Prkaa2: enables, IDA PMID:14511394
- Ina: enables, IDA PMID:9388258
- Gnaq: enables, IPI with Crhr1, Gna11 PMID:20548297
- Il12b: enables, IDA PMID:16716808
- Cebpg: enables, IDA PMID:1377818
- Kat6b: enables, IPI with leukotriene B4, Ppara PMID:12189208
- Chrna3: enables, IDA PMID:20796176
- RT1-A1: enables, IPI with RGD:735892 PMID:8597563
- Stx7: enables, IDA PMID:11786915
- Magi2: enables, IDA PMID:10644767; IPI with Nphs1 PMID:15331416
- Ppp2ca: enables, IPI with Ppp2r2a, Mapt PMID:11032905; IPI with Shc1 PMID:11884620; IPI with Cpd, Igbp1 PMID:15918796
- P4hb: enables, IPI with Mttp PMID:11830580
- Ttr (transthyretin): enables, IDA PMID:9260907
- Kcnh6: enables, IDA PMID:11212207
- Cnga4: enables, IDA PMID:22786723
- Gch1: enables, IDA PMID:11818540; IPI with Gchfr PMID:15448133; IDA PMID:9685352
- Atf2: enables, IPI with Jun PMID:17428807
- Ep300: enables, IDA PMID:11755530; IPI with Apex1, Hif1a PMID:15084519
- Ide: enables, IDA PMID:9000694
- Gucy1a1: enables, IDA PMID:17098738
- Myo16 (myosin XVI): enables, IPI with Ppp1ca, Ppp1cc PMID:11588169
- Itgam: enables, IPI with Itgb2 PMID:1672643
- St13: enables, IDA PMID:7585962
- Krt19: enables, IPI with Dmd, Krt8, Dag1 PMID:15247274
- Adrb2: enables, IPI with Kcnma1, Akap5 PMID:15141163; ISO
- Mapk8ip2: enables, IDA PMID:12024021
- Flna: enables, IPI with Pcdh15, Hcn1 PMID:22948144
- Plp1: enables, IPI with Itgav, Gria2, Gria4 PMID:16510724
- Ripk1 (receptor interacting serine/threonine kinase 1): enables, IPI with Traf2, Birc2, Tnfrsf1a, Tradd PMID:15590916; IEA; ISO
- Ltc4s: enables, IPI with Alox5ap PMID:15084748
- Inhba: enables, IDA PMID:8994390
- Uqcrh: enables, IDA PMID:12794875
- Hbb-b1: enables, IDA PMID:242324
- Smad4 (SMAD family member 4): enables, IPI with Crebbp, Smad3 PMID:16959941
- Igbp1: enables, IPI with Cpd, Ppp2ca PMID:15918796
- Tsnax: enables, IDA PMID:9681436
- Cps1: enables, IDA PMID:17669278
- Src: enables, IPI with Fyn, Grin2a, Dlg4 PMID:12618293; IPI with Grin2a, Dlg4 PMID:20197063
- Ncor2: enables, IPI with PubChem_Compound:9577221, RGD:731081 PMID:17356170
- Mttp: enables, IPI with P4hb PMID:11830580
- Usf2: enables, IMP PMID:8576131
- Aldh1l1: enables, IDA PMID:17669278
- Coro1b: enables, IPI with Arpc2, RGD:1345208 PMID:17350576
- Kcnd2: enables, IDA PMID:14980206; IDA PMID:16123112
- Batf3: enables, TAS PMID:10878360
- Fyn: enables, IPI with Grin2a, Src, Dlg4 PMID:12618293
- Ppp3ca: enables, IDA PMID:12135494
- Cngb1: enables, IDA PMID:22786723
- Casp8: enables, IPI with Fas PMID:17518537
- Cul2: enables, IPI with Rbx1, Vhl, Eloc, Elob PMID:10213691
- Ranbp2 (RAN binding protein 2): enables, IPI with Kpnb1, Ran PMID:9398662
- Atp5f1d: enables, IDA PMID:9578578
- S100a4 (S100 calcium-binding protein A4): enables, TAS PMID:15856021
- Golga2: enables, IDA PMID:11927603
- Prkcsh: enables, IPI with Prkcz, Stxbp3 PMID:15707389
- Pafah1b1: enables, IPI with Kif5a, Ywhae, Ndel1, Disc1 PMID:17202468
- Bcl2l2: enables, IPI with Bax PMID:9356461; IPI with Bik PMID:9356461; IPI with Bak1 PMID:9356461
- Jun: enables, IDA PMID:14512277; IPI with Atf2 PMID:17428807; IPI with Fos PMID:9369238
- Prkaca: enables, IPI with Nr3c1, Nfkbia, Rela PMID:12672265
- Rph3a: enables, IDA PMID:14960300
- Hras: enables, IPI with Braf, Map2k1, RGD:737237 PMID:15917294
- Crebbp: enables, IPI with Smad3, Smad4 PMID:16959941
- Arnt2: enables, IDA PMID:11029639
- Gad1: enables, IDA PMID:7836456
- Ppp5c: enables, IPI with Map3k5, Ywhab PMID:12786973; IDA PMID:2829978
- Sharpin: enables, IPI with Shank1, Grip1, Dlg4 PMID:11178875
- Nfkb1 (nuclear factor kappa B subunit 1): enables, IDA PMID:10854252
- Kcnh7: enables, IDA PMID:11212207
- Hr: enables, IDA PMID:12847098
- Iqgap1 (IQ motif containing GTPase activating protein 1): enables, IPI with Nphs1 PMID:15331416
- Rad50: enables, IDA PMID:18212738
- Esr1: enables, IDA PMID:18434427
- Ppara: enables, IPI with leukotriene B4, Kat6b PMID:12189208; IMP PMID:20132223
- Glrb: enables, IDA PMID:15574743
- Gad2: enables, IDA PMID:7836456
- Bok: enables, IPI with Mcl1 PMID:9356461; IPI with Bcl2a1 PMID:9356461
- Tubb6 (tubulin, beta 6 class V): enables, IDA PMID:18220421
- Rbpj: enables, IDA PMID:11997524
- Tfpt: enables, IDA PMID:10644725
- Slc4a1: enables, IDA PMID:20946910
- C8b: enables, IPI with C8a, C8g PMID:3312411
- Arpc2: enables, IPI with RGD:1345208, Coro1b PMID:17350576; IPI with Arpc1b, Coro1b PMID:18775315; IPI with Arpc1b, Cttn PMID:18775315
- Mafb: enables, IDA PMID:9571165
- Scap: enables, IPI with RGD:1350460, RGD:728328 PMID:19158095
- Tsn: enables, IDA PMID:9681436
- Scgb2a1: enables, TAS PMID:6294095
- Myo7a: enables, IDA PMID:12466270
- Crhr1: enables, IPI with Gna11, Gnaq PMID:20548297
- Eno1: enables, IDA PMID:15041191; IDA PMID:7086434
- Gucy1a2: enables, IPI with Gucy1a1 PMID:9294115
- Disc1: enables, IDA PMID:16299498; IPI with Kif5a, Ywhae, Pafah1b1, Ndel1 PMID:17202468
- Mmp3: enables, IDA PMID:16935996
- Hbe1: enables, IDA PMID:8882731
- Synj1: enables, IDA PMID:17257598
- Sqstm1: enables, IPI with Prkcz, Kcnab2 PMID:10477520
- Prmt5: enables, IDA PMID:15837430
- Kpnb1: enables, IPI with Ranbp2, Ran PMID:9398662
- Strn: enables, IPI with Strn4, Strn3 PMID:16445688; IEA; ISO
- Itga3: enables, IPI with RGD:733764 PMID:2223092
- Atf1: enables, IDA PMID:16373341; IPI with Creb1 PMID:9489722
- Ppp2r2b: enables, IDA PMID:12716901
- Prr7: enables, IPI with Grin1 (occurs in brain) PMID:27458189
- Arpc1b (actin related protein 2/3 complex, subunit 1B): enables, IPI with Arpc2, Coro1b PMID:18775315; IPI with Arpc2, Cttn PMID:18775315
- Nr3c2: enables, IDA PMID:8618925
- Max: enables, IPI with Myc PMID:17341548; IDA PMID:18271930
- Ctsh: enables, IPI with Ctsh, Ctsb, Pzp2 PMID:2470410
- Atp5po: enables, IDA PMID:9753477
- Tg: enables, IPI with Hsp90b1 PMID:11884402; IPI with Hspa5, Erp29 PMID:11884402; IPI with Canx, Calr PMID:12401114
- Strn3: enables, IPI with Strn4, Strn PMID:16445688; IDA PMID:18434427; IEA; ISO
- Ikbkg: enables, IPI with Chuk, Ikbkb PMID:17419723
- Icam1: enables, IPI with Itgb2, Itgal PMID:10556544
- Amigo3: enables, IPI with Ngfr, Rtn4r PMID:23613963
- Nr3c1: enables, IPI with Nfkbia, Prkaca, Rela PMID:12672265; IDA (has participant mediator complex) PMID:17827210; IDA PMID:8618925
- Lims1: enables, IDA PMID:17167118; IPI with Ilk, Parva PMID:17934340
- Rtn4r (reticulon 4 receptor): enables, IPI with Ngfr, Amigo3 PMID:23613963
- Nme4: enables, IDA PMID:11831846
- Irs1: enables, IDA PMID:15272025
- Cebpe (CCAAT/enhancer binding protein epsilon): enables, IDA PMID:1884998
- Syp: enables, IPI with Atp6v0d1, Vamp2 PMID:8567678
- Prkar2a: enables, IDA PMID:17081990
- Cflar: enables, IPI with Fas, Casp8 PMID:17518537
- Slc27a5: enables, IDA PMID:9390170
- Akap5: enables, IPI with Adrb2, Kcnma1 PMID:15141163; IPI with Cdh2, Ctnnb1 PMID:15930126
- Rapgef4: enables, IDA PMID:19734897
- Caly: enables, IPI with Drd1, Dlg4 PMID:22843680
- Inha: enables, IDA PMID:8994390
- Homer2: enables, IPI with Homer1 PMID:9727012
- Ppp1r9b: enables, IDA PMID:12270929
- Nsf: enables, IDA PMID:11931741; ISS (has input synaptobrevin 2-SNAP-25-syntaxin-1a complex; part of SNARE complex disassembly); ISO
- Bcl10: enables, IPI with Traf2, Birc3 PMID:12786973
- Clta: enables, IPI with Mff, Bcl2l1, Dnm1l PMID:23792689
- Jdp2: enables, IDA PMID:9154808
- Strada: enables, IDA PMID:14511394
- Erc2: enables, IDA PMID:12163476
- Amph: enables, IPI with Bin1 PMID:9348539; IPI with Bin1, Dnm1 PMID:9348539
- Ptpra: enables, IDA PMID:12065411
- Vdac1: enables, IDA PMID:9459579
- Hdac1: enables, IDA PMID:18271930
- Hba-a3: enables, IDA PMID:4429672
- Skap1: enables, IPI with RGD:1557394, Fyb1, Lyn PMID:12681493
- Vapa (VAMP associated protein A): enables, IDA PMID:9920726
- Ywhab: enables, IPI with Map3k5, Ppp5c PMID:12786973
- Dnm1: enables, IPI with Ywhaz, Clic4 PMID:11563969; IDA PMID:17257598; IPI with Amph, Bin1 PMID:9348539
- Tgfbr2: enables, IDA PMID:14729511
- Vamp2: enables, IPI with Atp6v0d1, Syp PMID:8567678
- Npas4: enables, IDA PMID:14701734
- Bag3: enables, IPI with Bax, Hspa4 PMID:21561597; ISO
- Nrxn1: enables, IDA PMID:18093522
- Nuf2: enables, IBA
- Nploc4 (NPL4 homolog, ubiquitin recognition factor): enables, IPI with Ufd1, Vcp PMID:10811609
- Tgfb3: enables, IDA PMID:18406405
- Flt3: enables, IDA PMID:18261979
- Cel: enables, IDA PMID:9701565
- Chrna5: enables, IDA PMID:20796176
- Stx1a: enables, IDA PMID:16030255
- Shank3: enables, IDA PMID:16439662
- Ntsr1: enables, IPI with Ntsr2 PMID:17188644
- Alox5ap: enables, IPI with Ltc4s PMID:15084748
- Rasa1: enables, IPI with Anxa6, Ptk2b PMID:10708762; IDA PMID:2005883
- Prkaa1: enables, IDA PMID:14511394
- Elob (elongin B): enables, IPI with Rbx1, Cul2, Vhl, Eloc PMID:10213691
- Chuk: enables, IPI with Ikbkg PMID:17419723
- Gna11: enables, IPI with Crhr1, Gnaq PMID:20548297
- Krt8: enables, IPI with Dmd, Krt19, Dag1 PMID:15247274
- Clic4: enables, IPI with Ywhaz, Dnm1 PMID:11563969
- Gabrr1: enables, IDA PMID:8524843
- Il11ra1: enables, TAS PMID:11570967
- Sptan1 (spectrin, alpha, non-erythrocytic 1): enables, IPI with Nphs1 PMID:15331416
- Thra: enables, IDA PMID:12039959; IDA PMID:8407924; ISO
- Htr2a: enables, IPI with Cav1, Kcna5 PMID:16527989
- Pafah1b2: enables, IPI with Pafah1b3 PMID:9660828
- Bckdhb: enables, IPI with Bckdha PMID:3619032
- Suclg1 (succinate-CoA ligase GDP/ADP-forming subunit alpha): enables, IDA PMID:7430155
- Nlgn1: enables, IDA PMID:18093522
- Hnf4a: enables, IDA PMID:12205093; IMP PMID:2279702
- Plk2: enables, IPI with Sipa1l1 PMID:18723513
- Slc34a1: enables, IPI with Ezr, Nherf1, Pdzk1 PMID:21372499; IPI with Lrp2 PMID:21372499
- Tubb4b: enables, IDA PMID:18220421
- Prph: enables, IDA PMID:9388258
- Mif: enables, IDA PMID:15947686
- Oaz1: enables, IDA PMID:12359729
- Arrb2: enables, IDA PMID:15498833
- Shank1: enables, IPI with Dlgap1, Grip1, Sharpin, Dlg4 PMID:11178875
- Rbp4: enables, IDA PMID:9260907
- Sin3a: enables, IDA PMID:10491605
- Cdk2: enables, IPI with Ccne1, Cdkn1b, Cdkn1a PMID:10952244
- Scp2: enables, IDA PMID:10733876
- Uqcrfs1: enables, IDA PMID:19166612
- Kcnh1: enables, IPI with Kcnh5 PMID:25008323
- Cd2ap: enables, IPI with Tab1, Tgfbr1 PMID:16617054
- Hnf1b: enables, IDA PMID:1673926; IDA PMID:9523012

Genes annotated directly: enables, ISO (107):
Abcc9, Acd, Ager, Ajap1, Amotl2, Ankrd54, Apoe, Appl1, Atg101, Atm, Bcap31, Becn2, Calca, Capg, Carmil2, Cav1, Cbx5, Cd36, Cd36l1, Cdc42bpb, Cdca5, Cdkn1c, Ciita, Clnk, Clu,
Coxfa4, Crb2, Ctbp2, Dclre1b, Ddb1, Ddb2, Derl1, Derl2, Derl3, Det1, Dnaja3, Epcam, Ercc5, Ezhip, Fcgr2b, Fzd5, Git1, Git2, Gnb1, Gnb2, Gnb4, Hnrnpu, Ing2, Ip6k2, Kctd2,
Kif5b, LOC134486712, Lrp1, Mcm9, Mcrip2, Mcur1, Mta3, Nacc2, Nasp, Nckap1l, Ndufa8, Nras, Pdgfra, Pfkp, Pinx1, Ppfia2, Prickle1, Prmt2, Psmg4, Ptch1, Ptprf, Rac1, Rad18, Rap1b, Ripk3,
Sall1, Sall2, Samtor, Scamp5, Sesn2, Six2, Skil, Slc25a3, Slc25a46, Slf1, Spata33, Sspn, Syde1, Tbc1d5, Tepsin, Terc, Tlr2, Tsg101, Tssc4, Tssk1b, Tssk2, Tssk6, Tub, Twf1, Ulk1,
Vipas39, Vps33b, Vps4a, Vps4b, Wrn, Xrcc5, Zfp36

Genes annotated directly: enables, IEA; ISO (74):
- Cav3 (caveolin 3)
- Pex26 (peroxisomal biogenesis factor 26)
- Inca1 (inhibitor of CDK, cyclin A1 interacting protein 1)
- Tssk4 (testis-specific serine kinase 4)
- Helb (DNA helicase B)
- Rptor (regulatory associated protein of MTOR, complex 1)
- Gtsf1l (gametocyte specific factor 1-like)
- Xpc (XPC complex subunit, DNA damage recognition and repair factor)
- Telo2 (telomere maintenance 2)
- Oca2 (OCA2 melanosomal transmembrane protein)
- Terf2 (telomeric repeat binding factor 2)
- Pex1 (peroxisomal biogenesis factor 1)
- Cib2 (calcium and integrin binding family member 2)
- Dag1 (dystroglycan 1)
- Tulp2 (TUB like protein 2)
- Wdr47 (WD repeat domain 47)
- Wiz (WIZ zinc finger)
- Prnp (prion protein)
- Lin37 (lin-37 DREAM MuvB core complex component)
- Appl2 (adaptor protein, phosphotyrosine interacting with PH domain and leucine zipper 2)
- Rnf5 (ring finger protein 5)
- Depdc5 (DEP domain containing 5, GATOR1 subcomplex subunit)
- Tfrc (transferrin receptor)
- Frrs1l (ferric-chelate reductase 1-like)
- Fzd4 (frizzled class receptor 4)
- Lztfl1 (leucine zipper transcription factor-like 1)
- Mlkl (mixed lineage kinase domain like pseudokinase)
- Cep131 (centrosomal protein 131)
- Nod1 (nucleotide-binding oligomerization domain containing 1)
- Pex6 (peroxisomal biogenesis factor 6)
- Nod2 (nucleotide-binding oligomerization domain containing 2)
- Ist1 (IST1 factor associated with ESCRT-III)
- Sf3b3 (splicing factor 3b, subunit 3)
- Kras (KRAS proto-oncogene, GTPase)
- Ephb2 (Eph receptor B2)
- Upf1 (UPF1, RNA helicase and ATPase)
- Hcls1 (hematopoietic cell specific Lyn substrate 1)
- Adm2 (adrenomedullin 2)
- Fbn1 (fibrillin 1)
- Rap1a (RAP1A, member of RAS oncogene family)
- Ccdc146 (coiled-coil domain containing 146)
- Rs1 (retinoschisin 1)
- Nck2 (NCK adaptor protein 2)
- Carmil1 (capping protein regulator and myosin 1 linker 1)
- Pink1 (PTEN induced kinase 1)
- Cirsr (corepressor of RBPJ and splicing regulator)
- Poldip3 (DNA polymerase delta interacting protein 3)
- Trem2 (triggering receptor expressed on myeloid cells 2)
- Fbln1 (fibulin 1)
- Numa1 (nuclear mitotic apparatus protein 1)
- Slf2 (SMC5/6 complex localization factor 2)
- Ndufaf2 (NADH:ubiquinone oxidoreductase complex assembly factor 2)
- Epop (elongin BC and polycomb repressive complex 2 associated protein)
- Chmp6 (charged multivesicular body protein 6)
- Gga3 (golgi associated, gamma adaptin ear containing, ARF binding protein 3)
- Lca5 (lebercilin LCA5)
- Dhx34 (DExH-box helicase 34)
- Nfe2l1 (NFE2 like bZIP transcription factor 1)
- Mthfr (methylenetetrahydrofolate reductase)
- Psmg3 (proteasome assembly chaperone 3)
- Brk1 (BRICK1 subunit of SCAR/WAVE actin nucleating complex)
- Xrcc6 (X-ray repair cross complementing 6)
- Cnot12 (CCR4-NOT transcription complex subunit 12)
- Rras (RAS related)
- Ephb1 (Eph receptor B1)
- Kctd5 (potassium channel tetramerization domain containing 5)
- Pcna (proliferating cell nuclear antigen)
- Mb21d2 (Mab-21 domain containing 2)
- Spata2 (spermatogenesis associated 2)
- Rnf185 (ring finger protein 185)
- Tulp3 (TUB like protein 3)
- Wrap53 (WD repeat containing, antisense to TP53)
- Hmbox1 (homeobox containing 1)
- Cryab (crystallin, alpha B)

Genes annotated directly: enables, IEA (14):
Fermt1 Fermt3 Myo1f Myh7b Myh3 Fermt2 Myo1c Myh13 Utrn Actn3 Gtsf2 Myo1h Myh15 Mtor

Shown not to apply (2):
- Max : enables, IDA PMID:7791753
- Sesn2 : enables, ISO
